# ZBTB16 27035670 ChIP-Seq hESC Human Endometrial

Organism: Homo sapiens
Source: Enrichr library ChEA 2022
Set type: target genes near binding peaks of a transcription factor in ChIP experiments
Resource: https://maayanlab.cloud/chea3/

Genes (563):
ZFYVE28, SUGT1, AKAP1, IFT46, USP53, MICU3, SUV39H1, HNRNPK, DARS1, SEPTIN7, MCL1, MOB1A, ETF1, GPBP1, MDH2, PIGW, CSDE1, MTHFD1, ZNF689, COQ3, CENPA, ARF3, SPATA33, TMCO1, RFX1,
QRICH1, LSM8, HSPA4, TEX9, RPL24, TZMP1, ACTB, AK2, BABAM1, LRRC28, ACTL6A, METTL2B, H2AZ2, CLPTM1, PPP1R42, NANS, TGOLN2, CNP, HMGCS1, NKAP, ITGAE, SNRPG, IREB2, METTL16, AURKAIP1,
PRR14, JOSD2, KIAA1191, SLC15A4, UBE2D3, DDA1, NKTR, ANKHD1-EIF4EBP3, DRG1, LAMP1, GGH, PTPN4, AP2A1, DNAJB4, CUL3, COX11, FADD, CHURC1-FNTB, LACC1, MOB1B, EPB41, BAZ2B, TUBGCP5, FRYL, KATNB1,
DHX37, ZNF512B, UNG, ALDH1A2, PURA, UHRF2, MICOS10-NBL1, CCNC, UPF3A, NKRF, TMEM160, FYN, CNOT3, KBTBD7, PIH1D1, LSM14A, ZNF219, ZWILCH, NPHP4, NRBF2, FAM135A, ARRDC4, AGA, CYB561D1, PABPN1,
THADA, RPL27A, IFT80, SP1, ARMH4, GRK4, PMF1-BGLAP, ZCCHC14, PDS5A, AKAP11, DBR1, EMD, GRWD1, ATP5F1B, MICU2, ESCO2, CDK12, RBM4B, RUMY4, SUPT5H, AKR1E2, SLC25A42, WDR6, CLPX, CENPC,
TANGO2, WDR73, MAP3K7, KBTBD6, AMDHD2, AFF4, NFYC, SLC35B4, SLC25A4, ACADSB, TROAP, MYEF2, ZNF136, TMEM18, GSK3B, LIN37, ZNF346, RAB11B, ZMYM5, TLX2, PLOD2, EXOSC10, RPL12, ERGIC2, NFATC3,
UBALD1, UBR3, ZDHHC5, CAMK2D, GORASP2, NSRP1, HOMER1, KANSL1, PGP, RBM39, CNPY2, CIP2A, DIPK2A, SMDT1, GGA3, FAM76A, EIF2AK3, TBC1D5, LYNX1, ZNF555, PIGN, TEPSIN, RPS19, NOL11, ERH,
PNN, EP400, RAB33B, MRE11, RC3H2, EIF5, BUB1B, SMARCB1, RRBP1, NCAPG2, TAL1, CHUK, SRP19, ZNF345, GGA1, LTV1, BTBD10, CD2AP, DMXL1, DNAJA3, MTRF1L, KAT7, SREK1, MED1, IFT74,
TUT4, HNRNPC, PPM1G, GTF2A1, TMPO, PRKACA, TAB3, ARPC4, BANP, RXRB, NCDN, PIBF1, COASY, MAGOHB, TIMM22, CREBZF, RPS7, PSAT1, ZFC3H1, ZNF302, RCC1, HELZ, DCAF16, SLC13A3, TDRKH,
COX7B, TTLL9, SEC63, HMOX2, ZNF286A, ZNF500, EDA2R, RIBC1, RPP38, MXRA7, FSIP1, SMNDC1, ZNF691, NCOA4, GTSF1L, PWWP2A, RBAK-RBAKDN, MPV17L2, PCMTD1, HERC1, KIN, SPC25, CHCHD6, GDI2, IMP3,
CLP1, DFFA, PXMP4, YIPF3, WDR59, TSPYL5, PSMB2, SMARCAL1, SP2, PAIP1, TCERG1, ADAT1, MRTFB, RPS11, MAP10, ANKRD17, TRAF2, ULBP1, ANP32A, RBPJ, CYB5D1, RPS6, CHAF1A, ANP32E, METTL17,
ERICH6, MAU2, ETFA, CHD6, MYLK, ATF4, ZMYM3, TASOR2, PPM1B, ZNF614, NUCLEOLIN, PPOX, AHSA1, NUMB, NLK, PPP4R3B, NAA35, DCTN4, ANAPC4, ENSA, AGL, CDC20, EIF1AD, CAMTA1, PDPR,
ADNP, HDGFL2, SPTLC2, ATP5PB, EGR1, TCF3, SVIP, NAIF1, SCAMP5, FKBPL, NPM1, NANP, RAPGEF6, RNPC3, ERLIN2, MAD1L1, POLE, ZBTB2, GPR108, RPS2, MTMR12, MAP2K2, IFT27, DENR, CFAP70,
REPS1, ZZZ3, RFC3, HBP1, SLU7, EIF4A3, NIF3L1, GPATCH3, ATAD3A, CENPT, POLR2E, SNX5, RPS3A, CCT8, PPP1R12A, SEC24D, POU3F1, AKAP8L, TFRC, PRDX1, ZNF682, SF1, TLX3, GLCE, STRIP1,
IFRD1, PA2G4, RPS9, HNRNPUL1, RPL26, KPNB1, SHROOM3, SLC25A10, ZBTB5, CLEC11A, CDYL, ZNF829, ANKFY1, TOP2A, RRAGA, TTC32, RPL23A, CDK2AP2, PRTG, BZW1, SMARCAD1, ZNF155, WASHC4, INTS9, ANAPC5,
TRAPPC2, SMARCA5, FAM50B, TMEM94, HSBP1, RFC5, TIPIN, RUMY2, MACO1, PIN1, KPNA2, MTFR1L, TMEM245, ZYG11A, ALKBH7, DCTN2, EFHC1, NDUFA11, NMD3, CENPB, TMEM11, EHD1, USP47, ATF2, MAK16,
ICMT, EGR4, GMPPA, FBN1, ASH2L, PROSER3, STK38L, TLK1, UBE2C, AP3M2, YY1, ECHS1, MAPK14, DDHD2, GRB2, SLC25A26, COQ9, ATF7, DHFR2, HELLS, GOLPH3L, CDC5L, TOM1L2, PPCDC, RPS15,
ZNF77, NDUFA7, HSPH1, OSBP, POP7, DGUOK, MYSM1, MAP3K14, CAND1, SPAG7, THAP1, NUDT2, HELQ, RICTOR, SLX4IP, TTC14, DNTTIP2, NOL9, DNM2, CEP350, CNOT1, SEPTIN9, SPDL1, SAP18, YOD1,
CUL5, GGNBP2, RNF167, PUF60, ZNF850, HINT2, EIF2AK2, KHSRP, RAD51AP2, DNAJC27, RAB1B, SMG5, NPTN, MATR3, CCDC77, DIDO1, EGR3, MPC2, HIGD2A, HNRNPL, FGFR1OP2, EDRF1, FKBP15, RIBC2, MRPS14,
WDR44, BCAS3, AHCTF1, ACVR2A, TAB2, FBXO24, DDX20, ACO2, ABCA13, RPS15A, SSR1, RPL7A, ZBED11, ZSWIM6, SNX16, AP4E1, VSX2, UBALD2, UPF3B, SRSF10, ZKSCAN2, KAZALD1, MDH1B, MMS22L, MBTPS1,
EVI5L, EFNB2, VDAC3, IMMP1L, STAP2, ZFP30, CCNJ, EGR2, CHFR, ZNF414, ASXL1, LUC7L2, PHF12, SKA2, EXO5, HNRNPH3, UBE2D2, P4HB, DRC4, TARDBP, SHARPIN, CHIC2, TMEM209, RPL10A, PLEKHG2,
LSM3, ZNF420, AGBL3, RAB5B, ACOT8, SNRPC, ABI1, ZNF317, PTRH2, STIP1, CAB39L, CCNT1, ANKRD16, SBNO1, DSE, DOLPP1, COPB2, RAMAC, WRAP53, ZNF582, TLE3, ANKRD54, WRNIP1, PSMD2, ENO4,
PDRG1, DMRTA2, CCHCR1, WDR27, CBX5, ATPSCKMT, TBC1D10B, SP9, SKA3, ZSWIM4, SHPRH, USP9X, LYRM7

Study: PMID:27035670
